Organism: Homo sapiens
Source: miEAA, miRPathDB GO Biological process mature

microRNAs (1):
hsa-miR-944

microRNA set: positive regulation of cGMP-mediated signaling
